Organism: Homo sapiens
Source: miEAA, GO Annotations indirect mature

microRNAs (48):
hsa-let-7a-5p hsa-let-7b-5p hsa-let-7c-5p hsa-let-7d-5p hsa-let-7e-5p hsa-let-7f-5p hsa-let-7g-5p hsa-let-7i-5p hsa-miR-1178-3p hsa-miR-1244 hsa-miR-1251-3p hsa-miR-1294 hsa-miR-196a-5p hsa-miR-196b-5p hsa-miR-202-3p hsa-miR-31-5p hsa-miR-3157-5p hsa-miR-3174 hsa-miR-329-3p hsa-miR-331-3p hsa-miR-362-3p hsa-miR-3934-3p hsa-miR-3941 hsa-miR-409-3p hsa-miR-4433b-5p
hsa-miR-4458 hsa-miR-4500 hsa-miR-4646-3p hsa-miR-4691-3p hsa-miR-4768-5p hsa-miR-4797-5p hsa-miR-5683 hsa-miR-603 hsa-miR-6073 hsa-miR-6755-3p hsa-miR-6758-3p hsa-miR-6795-3p hsa-miR-6817-3p hsa-miR-6826-3p hsa-miR-6833-3p hsa-miR-6873-3p hsa-miR-6887-3p hsa-miR-6895-3p hsa-miR-7110-3p hsa-miR-7852-3p hsa-miR-8485 hsa-miR-921 hsa-miR-98-5p

microRNA set: regulation of actin filament bundle assembly (GO:0032231)
